Organism: Homo sapiens
Source: Enrichr library lncHUB lncRNA Co-Expression
Set type: genes whose expression correlates most with the named gene across public RNA-seq samples
Resource: https://amp.pharm.mssm.edu/lnchub/

Genes (100):
OST4 RNF7 RPP40 NOP10 CEBPB CENPX RITA1 RPP38 PSMA5 TMEM134 SLC50A1 AGBL5 MTX1 CPTP PRELID1 PPP4C TATDN1 MRPL58 MED8 RCE1 ALG3 GNG5 IFRD2 MRPL3 MYCBP
SPR TMEM223 PGAP2 EBNA1BP2 NDUFB4 MRPL22 TIMM23 PYM1 TMEM179B RPL26L1 JAGN1 ATP5MF POLR2H APRT NHSL3 TIMMDC1 IFITM3 PPP1R14B KDF1 IFT25 RPN1 TFG EBPL BANF1 MRPS15
COA4 C8orf82 KCNK15 VDAC2 NAXE NDUFV2 SAMD10 LRRC42 SACK1H JTB BOLA3 DPY30 PCGF1 PSMB2 FLAD1 PARS2 MRPL12 PTRHD1 ORMDL2 WT1 HSPE1-MOB4 DHCR24 DNAJC19 KRTCAP3 PPIH
MIX23 PYCR3 AGTRAP RASSF7 MAGOH PPCS NR2F6 MRPL37 TMEM177 NOP16 ZDHHC12 MAIP1 ATP5MK COA6 ZFPL1 YDJC SLC25A10 MRPL36 MRPS22 HSPE1 METTL5 GLRX2 H4C9 TMEM69 TTC4

Gene list: DHCR24-DT
